GO term: negative regulation of response to oxidative stress
Species: Arabidopsis thaliana
Database: Gene Ontology annotations
Description: Any process that stops, prevents or reduces the frequency, rate or extent of response to oxidative stress.
Identifier: GO:1902883
Synonyms: down regulation of response to oxidative stress; down-regulation of response to oxidative stress; downregulation of response to oxidative stress
Parent terms: is a negative regulation of response to stimulus; is a regulation of response to oxidative stress
Regulates: negatively regulates response to oxidative stress
Aspect: biological process
Evidence codes: IMP mutant phenotype

Genes annotated directly (2):
- AT4G17410 (DWNN domain, a CCHC-type zinc finger): involved in, IMP PMID:27676073
- AT3G10930 (uncharacterized protein): acts upstream of or within, IMP PMID:28586470
